Compound: scopoletin
Species: Homo sapiens
Database: DSigDB
Evidence: text mining of abstracts

Genes named with it (4):
- ALOX5 (arachidonate 5-lipoxygenase): PMID 20334151, 23878606, 21975819, 21975819, 24116283
- LCN1 (lipocalin 1): PMID 24620687, 23996898, 22822664, 23561082, 23627126, 22654223
- IL6 (interleukin 6): PMID 22477203, 19845767, 22914669, 24455774, 23744425, 23485680
- SLC7A1 (solute carrier family 7 member 1): PMID 20681971, 21598418, 21457746, 20732376, 22991572, 20958788
